Organism: Mus musculus
Source: Mouse Genome Informatics, Mammalian Phenotype annotations of single-gene genotypes
Further genes annotated only to more specific terms: 534

Genes whose perturbation gives this phenotype (2):
- Thoc2 (THO complex 2): Thoc2<em1Gecz>/Y PMID:38331934
- Vhl (von Hippel-Lindau tumor suppressor): Vhl<tm1.1Whkr>/Vhl<tm1.1Whkr> PMID:23541568

Phenotype: abnormal intracellular organelle physiology
any functional anomaly in the organized components of distincive morphology and function that occur within a cell
Identifier: MP:0014241
Parent terms: is a abnormal cell physiology
Child terms with annotated genes: abnormal lysosome physiology (52); abnormal mitochondrial physiology (224); abnormal DNA replication (24); abnormal DNA repair (129); abnormal chromosome stability (110); abnormal translation (16); abnormal ribosome physiology (3); abnormal endoplasmic reticulum physiology (36); abnormal peroxisome physiology (5)
